Organism: Homo sapiens
Source: Enrichr library DisGeNET
Set type: genes associated with a disease
Resource: https://www.disgenet.org

Genes (49):
AR, ATF2, ATM, B2M, BAX, BCL10, BCL2, BRCA1, BRCA2, CAV1, CD44, CDH1, CDK2, CDKN1A, CDKN2A, CHEK1, CHEK2, CREG1, DCK, DCN, EGFR, ERBB2, ESR1, H2AX, IDH1,
IFNA1, IFNA13, IRF7, MDM2, MLH1, MUTYH, NF1, OCLN, PCNA, PLXNA3, PTEN, RAF1, RALBP1, RBM17, RECQL4, RNASE3, SHH, SKP2, SMUG1, TERC, TOP2B, TP53, TSC1, TWSG1

Gene set: Li-Fraumeni Syndrome
